Disease: primary spontaneous pneumothorax
Species: Mus musculus
Database: Alliance of Genome Resources disease annotations
Description: A pneumothorax that is characterized by an abnormal accumulation of air in the space between the lungs and the chest cavity that can result in the partial or complete collapse of a lung.
Identifier: DOID:0080218
Synonyms: familial spontaneous pneumothorax
Parent terms: is a pneumothorax
Evidence codes: IEA electronic annotation

Associated genes (2):
- Lbp (lipopolysaccharide binding protein): marker via orthology, IEA based on LBP (Hsa)
- Flcn (folliculin): implicated via orthology, IEA based on FLCN (Hsa)
